Relations of Homo sapiens ABCB9 in curated interaction databases, through Pathway Commons

ABCB9 interacts with ABCA2 (BioGRID) [PMID 33961781]; APEX1 (BioGRID) [PMID 28986522]; ATP2B2 (IntAct/BioGRID) [PMID 28514442, 33961781]; C3AR1 (IntAct/BioGRID) [PMID 28514442]; C3orf52 (BioGRID) [PMID 33961781]; CNGA3 (IntAct/BioGRID) [PMID 28514442, 33961781]; DCST1 (BioGRID) [PMID 33961781]; DDX60L (BioGRID) [PMID 26344197]; GRIN2A (BioGRID) [PMID 33961781]; GRIN3B (BioGRID) [PMID 33961781]; HNF4A (BIND) [PMID 14988562]; HSD17B3 (BioGRID) [PMID 33961781]; HTR3B (BioGRID) [PMID 33961781]; KCNA2 (BioGRID) [PMID 33961781]; KCNMB3 (BioGRID) [PMID 33961781]; LRRC8B (IntAct/BioGRID) [PMID 28514442, 33961781]; MARCHF4 (BioGRID) [PMID 33961781]; MAX (BIND) [PMID 12808131]; OR10H2 (BioGRID) [PMID 33961781]; PCBP4 (BioGRID) [PMID 33961781]; PCDHA3 (IntAct/BioGRID) [PMID 28514442, 33961781]; PCDHA8 (BioGRID) [PMID 33961781]; PCDHAC1 (IntAct/BioGRID) [PMID 28514442, 33961781]; PCDHGA5 (IntAct/BioGRID) [PMID 28514442]; PIK3CA (BioGRID) [PMID 33961781].
ABCB9 interacts with PTCHD3 (BioGRID) [PMID 33961781]; RXFP1 (BioGRID) [PMID 33961781]; SLC17A2 (IntAct/BioGRID) [PMID 28514442, 33961781]; TCIRG1 (BioGRID) [PMID 33961781]; TLR9 (BioGRID) [PMID 33961781]; TMED7 (BioGRID) [PMID 33961781]; TMEM9B (IntAct/BioGRID) [PMID 28514442, 33961781]; TTYH1 (BioGRID) [PMID 33961781].